Gene set: SLC22A1
Species: Homo sapiens
Database: Harmonizome dataset Pathway Commons Protein-Protein Interactions
Description: solute carrier family 22 (organic cation transporter), member 1. Polyspecific organic cation transporters in the liver, kidney, intestine, and other organs are critical for elimination of many endogenous small organic cations as well as a wide array of drugs and environmental toxins. This gene is one of three similar cation transporter genes located in a cluster on chromosome 6. The encoded protein contains twelve putative transmembrane domains and is a plasma integral membrane protein. Two transcript variants encoding two different isoforms have been found for this gene, but only the longer variant encodes a functional transporter. [provided by RefSeq, Jul 2008] (NCBI Entrez Gene Database, 6580)
Link: http://www.ncbi.nlm.nih.gov/gene/6580
Set type: interacting protein
Association: protein-protein associations from low-throughput or high-throughput protein-protein interaction data
Measurement: association by data aggregation

Genes (2):
CERS2 POU2AF1
